microRNA set: AnxA2-p11 complex (GO:1990665)
Species: Mus musculus
Database: miEAA, GO Annotations indirect mature

microRNAs (1):
mmu-miR-124-3p
